Set: LEOPARD Syndrome
Species: Homo sapiens
Database: Enrichr library DisGeNET
Set type: genes associated with a disease
Resource: https://www.disgenet.org

Genes (28):
- RAF1 (Raf-1 proto-oncogene, serine/threonine kinase)
- FXN (frataxin)
- MTOR (mechanistic target of rapamycin kinase)
- SLC12A3 (solute carrier family 12 member 3)
- GAB1 (GRB2 associated binding protein 1)
- MAP2K7 (mitogen-activated protein kinase kinase 7)
- EGF (epidermal growth factor)
- MAPK1 (mitogen-activated protein kinase 1)
- PIK3CA (phosphatidylinositol-4,5-bisphosphate 3-kinase catalytic subunit alpha)
- PTEN (phosphatase and tensin homolog)
- MAP2K2 (mitogen-activated protein kinase kinase 2)
- GPNMB (glycoprotein nmb)
- AKT1 (AKT serine/threonine kinase 1)
- IRS1 (insulin receptor substrate 1)
- EPHB2 (EPH receptor B2)
- PTPN11 (protein tyrosine phosphatase non-receptor type 11)
- NFATC4 (nuclear factor of activated T cells 4)
- BRAF (B-Raf proto-oncogene, serine/threonine kinase)
- TESC (tescalcin)
- PIK3CB (phosphatidylinositol-4,5-bisphosphate 3-kinase catalytic subunit beta)
- PIK3CD (phosphatidylinositol-4,5-bisphosphate 3-kinase catalytic subunit delta)
- TSC1 (TSC complex subunit 1)
- EPHA2 (EPH receptor A2)
- CD53 (CD53 molecule)
- ZHX2 (zinc fingers and homeoboxes 2)
- MPZL1 (myelin protein zero like 1)
- MAPK3 (mitogen-activated protein kinase 3)
- PIK3CG (phosphatidylinositol-4,5-bisphosphate 3-kinase catalytic subunit gamma)
